Set: BBS7
Species: Homo sapiens
Database: Enrichr library BioPlex 2017
Set type: proteins that physically interact with the named protein or belong to its complex
Resource: http://bioplex.hms.harvard.edu/

Genes (45):
KANK2 PEAK1 TRIM37 PWP2 PER1 INTS6 C5orf34 SACK1D RIPK4 GNL3L NME3 BBS9 STIL LZTFL1 PMS1 MARCHF7 BBS4 RFWD3 CAMSAP3 SCGN SMG8 H1-3 FBXL4 MADD USP54
CNKSR3 WDR36 MYO1D MTO1 TTC8 BBS1 CEP164 ALMS1 ZNF518A SIMC1 CCDC88A BBS12 LRRC27 ZNF655 BBS2 BBS10 WIPI2 TASOR BBS5 MIOS
